haao
Homo sapiens, Harmonizome dataset GeneRIF Biological Term Annotations

3-hydroxyanthranilate 3,4-dioxygenase. 3-Hydroxyanthranilate 3,4-dioxygenase is a monomeric cytosolic protein belonging to the family of intramolecular dioxygenases containing nonheme ferrous iron. It is widely distributed in peripheral organs, such as liver and kidney, and is also present in low amounts in the central nervous system. HAAO catalyzes the synthesis of quinolinic acid (QUIN) from 3-hydroxyanthranilic acid. QUIN is an excitotoxin whose toxicity is mediated by its ability to activate glutamate N-methyl-D-aspartate receptors. Increased cerebral levels of QUIN may participate in the pathogenesis of neurologic and inflammatory disorders. HAAO has been suggested to play a role in disorders associated with altered tissue levels of QUIN. [provided by RefSeq, Jul 2008] (NCBI Entrez Gene Database, 23498)

Set type: biological term
Association: gene-biological term associations from literature-supported statements describing functions of genes
Measurement: association by literature curation

Genes (4):
HAAO, CIDEA, RXFP3, GTF2A1
